# multiple epiphyseal dysplasia

Organism: Homo sapiens
Source: DISEASES (Jensen lab), knowledge channel; confidence from 1 to 5

An osteochondrodysplasia that has material basis in defective cartilage mineralization into bone which results in irregular ossification centers of the located in hip or located in knee. The disease has symptom fatigue, has symptom joint pain.

Genes annotated directly: confidence 5, MedlinePlus (6):
- COL9A1 (collagen type IX alpha 1 chain)
- SLC26A2 (solute carrier family 26 member 2)
- COMP (cartilage oligomeric matrix protein)
- COL9A2 (collagen type IX alpha 2 chain)
- MATN3 (matrilin 3)
- COL9A3 (collagen type IX alpha 3 chain)

Identifier: DOID:12721
Synonyms: epiphyseal dysplasia; MED; polyepiphyseal dysplasia
Parent terms: is a osteochondrodysplasia
